Organism: Homo sapiens
Source: Enrichr library huMAP
Set type: proteins that physically interact with the named protein or belong to its complex
Resource: http://proteincomplexes.org/

Genes (15):
ANAPC1, ANAPC10, ANAPC13, ANAPC15, ANAPC5, ANAPC7, CDC16, CDC20, CDC26, CDC27, CFAP97, FBXO5, FZR1, GNPTAB, GNPTG

Set: CDC23
